NAPROXEN
Homo sapiens, Probes & Drugs

Targets (18):
- CASP3 (caspase 3): biochemical pActivity 4.26
- CASP4 (caspase 4): biochemical pActivity 4.82
- SLC22A6 (solute carrier family 22 member 6): cellular pActivity 5.24
- PTGS2 (prostaglandin-endoperoxide synthase 2): inhibitor; biochemical pActivity 5.6; cellular pActivity 4.61
- PTGDS (prostaglandin D2 synthase): biochemical pActivity 4.89
- PNLIP (pancreatic lipase): inhibitor
- ALOX5 (arachidonate 5-lipoxygenase): biochemical pActivity 4.77
- CASP9 (caspase 9): biochemical pActivity 5.0
- AKR1C2 (aldo-keto reductase family 1 member C2): biochemical pActivity 5.9; cellular pActivity 4.5
- PTGS1 (prostaglandin-endoperoxide synthase 1): inhibitor; biochemical pActivity 5.49; cellular pActivity 6.68
- AKR1C3 (aldo-keto reductase family 1 member C3): biochemical pActivity 6.75; cellular pActivity 5.96
- REP: biochemical pActivity 5.46
- PAB: binding agent
- CYP1A2 (cytochrome P450 family 1 subfamily A member 2): biochemical pActivity 5.0
- CASP5 (caspase 5): biochemical pActivity 4.96
- AR (androgen receptor): biochemical pActivity 4.58
- TSHR (thyroid stimulating hormone receptor): biochemical pActivity 6.1
- LIPE (lipase E, hormone sensitive type): biochemical pActivity 5.92
